GO term: extraction of mislocalized protein from ER membrane
Species: Homo sapiens
Database: Gene Ontology annotations
Description: The removal of a mislocalized protein from the endoplasmic reticulum (ER) membrane.
Identifier: GO:0140569
Parent terms: is a extraction of mislocalized protein from membrane
Aspect: biological process
Evidence codes: IBA biological aspect of ancestor; IDA direct assay

Genes annotated directly (1):
- ATP13A1 (ATPase 13A1): involved in, IDA PMID:32973005; IDA PMID:36264797; IBA
